Organism: Homo sapiens
Source: Gene Ontology annotations
Aspect: biological process
Evidence codes: IEA electronic annotation; IMP mutant phenotype; ISS sequence or structural similarity

Genes annotated directly (3):
- NOTCH1 (notch receptor 1): involved in, ISS; IEA
- SPRED1 (sprouty related EVH1 domain containing 1): involved in, IMP PMID:23625462
- TGFBR3 (transforming growth factor beta receptor 3): involved in, ISS

Further genes annotated to more specific terms (2):
TBX5, MIR1-1

GO term: vasculogenesis involved in coronary vascular morphogenesis
The differentiation of endothelial cells from progenitor cells that contributes to blood vessel development in the heart, and the de novo formation of blood vessels and tubes.
Identifier: GO:0060979
Synonyms: coronary vasculogenesis; vasculogenesis involved in coronary blood vessel morphogenesis
Parent terms: is a vasculogenesis; part of coronary vasculature morphogenesis
Child terms with annotated genes: cell migration involved in coronary vasculogenesis (2)
